Organism: Mus musculus
Source: MSigDB 2026.2.Mm, Mammalian Phenotype Ontology

Members (10):
Artn, Bax, Bcl2, Bcl2l11, Casp2, Egr3, Ffar3, Gfra3, Ret, Sox10

Gene list: MP_ABNORMAL_SYMPATHETIC_NEURON_MORPHOLOGY
any structural anomaly of any of the neurons of the part of the autonomic nervous system that innervates smooth muscle, cardiac muscle and glands and mediates the body's response to stressful situations
Exact source: MP:0001025
